SMC6
Homo sapiens, Harmonizome dataset Pathway Commons Protein-Protein Interactions

structural maintenance of chromosomes 6.  (NCBI Entrez Gene Database, 79677)

Link: http://www.ncbi.nlm.nih.gov/gene/79677
Set type: interacting protein
Association: protein-protein associations from low-throughput or high-throughput protein-protein interaction data
Measurement: association by data aggregation

Genes (363):
PSMA3, RAD50, FRMD6, ATP6V1D, SOCS5, ETV6, KANK2, SIPA1L3, CKAP4, FERMT3, SUMO1, MAP1A, EPC1, SQOR, SPATA31H1, UBASH3A, BRD10, MYO18A, ZBTB18, RPL26L1, TXN, MAST4, ADAMTS20, MRGBP, CDK5RAP2,
SERPINH1, NSMCE2, PRKAR1B, H2BC14, SH3RF1, ARHGAP9, CSMD2, SUCLG1, H2AZ1, CNOT11, MTIF2, SMYD4, JUN, RPS2, RPS21, ADNP, GSK3B, NPM1, TBL2, PDLIM5, EHHADH, RUNX1, LMNB1, OTUD4, HIRA,
ZC3H7B, RAD18, WIPF1, TMEM131L, YAF2, FZD10, MAP3K1, FRMPD4, PCBP2, MAX, DHX58, AP4B1, ZNF106, ITPR3, SDF4, PLA2G4A, DNAH8, ACTC1, ACACA, HADHB, AGPAT1, FASTKD1, PRR11, GFPT1, DDX47,
PGD, RIMS2, TMPRSS11A, ZNF586, ATM, DENND6B, CSF1, TUBB6, PITX2, SLC25A10, DNAJB12, DDX51, IL16, CAVIN3, HOXA10, MAP3K5, C4A, RBFA, CDV3, ZZEF1, CALCOCO2, MFHAS1, LRP1B, KIF12, CYBA,
RBM10, TNS2, ZBTB40, MAPK8IP3, PTPRK, BAHCC1, TNFRSF18, NSMCE1, EIF4B, CDK13, LIMS1, SDHA, SEC11C, LGALS1, BRWD1, SMARCA5, RPS27L, LBX2, TUBB3, PSMD2, NRF1, MAP2K7, SOCS1, FOXC2, CENPV,
TPH1, IGF2BP2, NUP98, XKRX, GAK, HSPB1, ABCB1, WDFY3, MAP2K4, PDX1, DDX24, TUFT1, MCF2L2, LUZP1, PADI2, MIB1, UBA1, OPHN1, MUC5AC, RPP30, HK1, NPC1L1, DPM1, AHNAK2, DIP2B,
TUBA4A, ALPK3, PREX2, PHF20, GEMIN5, MRTFA, ARID5B, ZNF354B, SNRPD2, MYC, PRRC2A, MRPL14, SMC5, CEP55, IL1B, ABRA, CFL1, EPHB3, SAMD9L, NPTX2, NFIL3, PLCB2, SHE, ETV3, DYNC1LI1,
AGK, ATP5PO, NCOR2, MEP1B, SHANK2, CHAF1B, SUCLG2, CDC42EP1, IRS4, MAP3K7, NOMO2, MED12L, ATP5F1C, RPRD2, TNPO1, LCN12, PTBP1, PHF6, CTBP1, CYP2U1, UBA52, TDG, GTF3C4, KARS1, KIF20B,
TUFM, MYLK, NSMCE3, PLOD2, PSMC1, CACNA1G, FLNA, MAGEB10, TENM2, MYO1D, NCOR1, RFX7, FN3K, LOX, ACACB, QPCTL, CCM2L, RRM1, SNRPF, CEP170, DACT1, EPHA1, RAB35, SH3GL3, CNOT4,
TRABD2A, DENND3, DYNLRB1, ARFGAP1, ZNF703, AJAP1, TRAK1, FN1, CTR9, ZC3H18, NAIP, CROCC, TAF2, AHNAK, PLCG1, ERBIN, PDLIM4, ZFHX3, SYNE1, PPP2R3B, DIRAS2, PPA2, AIFM2, MCM4, SGO2,
RUNX2, ALK, USP36, DGKZ, BUB1, ABCA9, ARG1, TEX2, MIDEAS, PALD1, HOXB5, MAP7D1, SMTN, PRG4, ELFN1, UQCRFS1, USP10, RPS16, KMT2A, PFDN2, BPTF, TRRAP, POLG, FAM117B, NAV3,
H3-3A, KRT74, MAGI1, MARK1, FOSL2, NPR1, PML, SACS, MTRF1, MCTP2, USP48, PKM, HNRNPC, EP400, STAT3, LGALS7B, RBFOX2, PIK3R2, KRT18, HCFC2, INSL6, JAK2, H1-1, KALRN, JAK3,
ITGAL, RRP1B, H2AC4, DUSP15, XYLT1, TPP1, ST6GALNAC6, EID3, GABRR1, ARID4B, ERP44, KLF10, RAD17, CNTN5, PPP2R5E, KIAA0319, ABCA1, PDHA2, MATN4, BICRA, PDS5B, CENPF, IMMT, KCNG3, POLR3A,
TNR, ZNF740, MUC3A, TRAP1, RBM39, CLSTN1, ANLN, OBSCN, CFAP91, NSMCE4A, RALGAPA1, HSD17B4, CBFB, INSM1, UBTF, RAB11FIP5, ZNF541, POP4, SBNO2, SNX19, PPIP5K2, RAG1, ITK, IRF7, SETX,
FAF2, NRDC, CALD1, UBC, FZR1, PLEKHH1, FANCM, EXOSC1, CPSF2, TRPM1, CDC26, CLEC11A, GPR158
